Panel: Skeletal Ciliopathies
Species: Homo sapiens
Database: PanelApp Australia gene panels (green: diagnostic grade; amber: borderline; red: low evidence)
Description: This panel was developed and is maintained by VCGS. This panel contains genes associated with skeletal ciliopathies (including short rib polydactyly and jeune asphyxiating thoracic dystrophy). It has been compared against the Genomics England PanelApp Skeletal Ciliopathy panel, with all differences resolved and reciprocal feedback provided to Genomics England, 24/05/2020. Consider applying the broader Skeletal Dysplasia panel if the clinical presentation is not entirely typical of a skeletal ciliopathy.
Parent terms: is a Skeletal disorders

Genes on the panel (38):
- DYNC2I2 (dynein 2 intermediate chain 2): green, (biallelic; Short-rib thoracic dysplasia 11 with or without polydactyly, MIM# 615633) PMID:24183449 PMID:24183451
- RAB34 (RAB34, member RAS oncogene family): green, (biallelic; Orofaciodigital syndrome 20, MIM#620718)
- IFT81 (intraflagellar transport 81): green, (biallelic; Short-rib thoracic dysplasia 19 with or without polydactyly, MIM# 617895) PMID:27666822 PMID:30080953
- TTC21B (tetratricopeptide repeat domain 21B): green, (biallelic; Short-rib thoracic dysplasia 4 with or without polydactyly (MIM#613819)) PMID:29068549 PMID:25492405
- NEK1 (NIMA related kinase 1): green, (biallelic; Short-rib thoracic dysplasia 6 with or without polydactyly, MIM# 263520) PMID:21211617 PMID:22499340
- CEP120 (centrosomal protein 120): green, (biallelic; Short-rib thoracic dysplasia 13 with or without polydactyly, MIM# 616300) PMID:25361962 PMID:27208211
- GRK2 (G protein-coupled receptor kinase 2): green, (biallelic; Jeune asphyxiating thoracic dystrophy (ATD), MONDO:0018770) PMID:33200460 PMID:38647386
- IFT74 (intraflagellar transport 74): green, (biallelic; Jeune syndrome (MONDO:0018770), IFT74-related)
- FUZ (fuzzy planar cell polarity protein): green, (biallelic; Ciliopathy_MONDO_0005308, FUZ-related; skeletal ciliopathy)
- LBR (lamin B receptor): green, (biallelic; Greenberg skeletal dysplasia, MIM#215140) PMID:29068549
- IFT172 (intraflagellar transport 172): green, (biallelic; Short-rib thoracic dysplasia 10 with or without polydactyly, MIM# 615630) PMID:24140113
- DYNC2H1 (dynein cytoplasmic 2 heavy chain 1): green, (biallelic; Short-rib thoracic dysplasia 3 with or without polydactyly, MIM# 613091; MONDO:0013127) PMID:19442771 PMID:19361615
- DHCR7 (7-dehydrocholesterol reductase): green, (biallelic; Smith-Lemli-Opitz syndrome, MIM#	270400)
- IFT52 (intraflagellar transport 52): green, (biallelic; Short-rib thoracic dysplasia 16 with or without polydactyly, MIM# 617102) PMID:26880018 PMID:27466190
- CILK1 (ciliogenesis associated kinase 1): green, (biallelic; Endocrine-cerebroosteodysplasia (MIM#612651)) PMID:19185282 PMID:27069622
- GLI3 (GLI family zinc finger 3): green, (monoallelic; Greig cephalopolysyndactyly syndrome, MIM#	175700; Polydactyly)
- KIAA0753 (KIAA0753): green, (biallelic; Short-rib thoracic dysplasia 21 without polydactyly, MIM# 619479) PMID:29138412 PMID:31816441
- OFD1 (OFD1 centriole and centriolar satellite protein): amber, (other; Orofaciodigital syndrome I, MIM# 311200)
- DYNC2LI1 (dynein cytoplasmic 2 light intermediate chain 1): green, (biallelic; Short-rib thoracic dysplasia 15 with polydactyly (MIM#617088)) PMID:33030252
- DYNLT2B (dynein light chain Tctex-type 2B): green, (biallelic; Short-rib thoracic dysplasia 17 with or without polydactyly, MIM# 617405) PMID:26044572 PMID:25830415
- IFT140 (intraflagellar transport 140): green, (biallelic; Short-rib thoracic dysplasia 9 with or without polydactyly, MIM# 266920; MONDO:0009964) PMID:22503633 PMID:23418020
- IFT43 (intraflagellar transport 43): green, (biallelic; Short-rib thoracic dysplasia 18 with polydactyly, MIM# 617866; Cranioectodermal dysplasia 3, MIM# 614099) PMID:28400947 PMID:21378380
- DYNC2I1 (dynein 2 intermediate chain 1): green, (biallelic; Short-rib thoracic dysplasia 8 with or without polydactyly, MIM# 615503; Retinitis pigmentosa) PMID:23910462 PMID:29271569
- IFT80 (intraflagellar transport 80): green, (biallelic; Short-rib thoracic dysplasia 2 with or without polydactyly, MIM# 611263; MONDO:0012644) PMID:17468754 PMID:19648123
- C2CD3 (C2 domain containing 3 centriole elongation regulator): green, (biallelic; Orofaciodigital syndrome XIV, MIM# 615948; MONDO:0014413) PMID:24997988 PMID:26477546
- IFT122 (intraflagellar transport 122): green, (biallelic; Cranioectodermal dysplasia 1, MIM# 218330; MONDO:0021093) PMID:29037998 PMID:20493458
- WDR35 (WD repeat domain 35): green, (biallelic; Short-rib thoracic dysplasia 7 with or without polydactyly, MIM#614091; MONDO:0013569) PMID:21473986
- KIAA0586 (KIAA0586): amber, (biallelic; Short-rib thoracic dysplasia 14 with polydactyly, MIM# 616546) PMID:26166481
- PDIA6 (protein disulfide isomerase family A member 6): green, (biallelic; multiple congenital anomalies, MONDO:0019042, PDIA6-related) PMID:40974269 PMID:35856135
- CSPP1 (centrosome and spindle pole associated protein 1): green, (biallelic; Joubert syndrome 21, MIM# 615636; MONDO:0014288) PMID:24360808
- EVC (EvC ciliary complex subunit 1): green, (biallelic; Ellis-van Creveld syndrome, MIM# 225500) PMID:23220543
- KIF7 (kinesin family member 7): amber, (biallelic; Acrocallosal syndrome, MIM# 200990; Joubert syndrome 12, MIM# 200990)
- WDR19 (WD repeat domain 19): amber, (biallelic; Short-rib thoracic dysplasia 5 with or without polydactyly, MIM# 614376) PMID:22019273
- INTU (inturned planar cell polarity protein): green, (biallelic; INTU-related skeletal ciliopathy, MONDO:1060154) PMID:27158779 PMID:29451301
- PIK3C2A (phosphatidylinositol-4-phosphate 3-kinase catalytic subunit type 2 alpha): green, (biallelic; Oculoskeletodental syndrome, MIM# 618440) PMID:31034465
- HYLS1 (HYLS1 centriolar and ciliogenesis associated): amber, (biallelic; Hydrolethalus syndrome, MIM# 236680)
- EVC2 (EvC ciliary complex subunit 2): green, (biallelic; Ellis-van Creveld syndrome (MIM#225500)) PMID:23220543
- CFAP410 (cilia and flagella associated protein 410): green, (biallelic; Spondylometaphyseal dysplasia, axial, MIM# 602271) PMID:26974433 PMID:27548899
